Organism: Canis lupus familiaris
Source: Gene Ontology annotations
Aspect: biological process
Evidence codes: IBA biological aspect of ancestor; IEA electronic annotation

Genes annotated directly (1):
- MMACHC: involved in, IBA; IEA

Genes annotated directly: involved in, IEA (6):
CUBN, MMAA, MMAB, MMADHC, MTR, MTRR

GO term: cobalamin metabolic process
The chemical reactions and pathways involving cobalamin (vitamin B12), a water-soluble vitamin characterized by possession of a corrin nucleus containing a cobalt atom.
Identifier: GO:0009235
Synonyms: cobalamin metabolism; vitamin B12 metabolic process; vitamin B12 metabolism
Parent terms: is a tetrapyrrole metabolic process
